Organism: Homo sapiens
Source: ChEA3 tissue library, fibroblast
Content: genes co-expressed with the factor in samples of this tissue

Co-expressed genes (300):
F2RL3, MPV17L, AC110926.4, SACK1F, KBTBD12, HSD17B13, FAM221A, TSLIG3C, SLC11A1, HELB, ZNF431, BICDL1, SCAI, RPS6P20, AC074019.2, FUT1, SLC7A9, RP11-307A17.2, IKZF3, BCL2L14, AC016712.1, ZNF793, XRCC2, KLRD1, ZNF724,
ZNF850, HAMP, CATSPERG, ZNF490, ACOT11, TMEM266, SIGLEC8, RPS6KA5, ZNF169, MAPT, PCDHA4, ANKLE1, ZNF283, RNF125, NCBP3, TCF23, RPS6KL1, XKR9, CEACAM22P, C4BPB, NOS1, NOPCHAP1, CYP2B6, TMEM14B, ZNF519,
INTU, MYLK3, GK5, C2orf81, PRRG4, CCDC125, RP11-153M7.3, SFXN2, L2HGDH, EYS, MRO, DGCR5, ABHD1, ELOCP33, ZNF766, KLHL33, PGM5P2, ZNF674, C12orf60, CFAP92, FAM153B, AC008132.13, CFAP97D1, PHC3, STAP2,
ATCAY, ZFP14, AC006335.11, FCAR, CA5A, CNKSR3, MAPKAPK5, ATP10B, BAZ2B, CD300LG, C5AR1, KCNB1, PKD1L2, ADGRG2, TBC1D30, GYG2P1, ZNF8, RP11-305B6.1, DNAH9, C2orf92, EIF5AP2, ZNF785, KCNG4, PDE6A, ST8SIA3,
MYO1F, RP11-586D19.1, SERPINA10, ZNF681, ZNF714, SYTL1, ZNF556, DNAAF1, FSIP2, ELF5, MLIP, SPATA6L, CYP1A2, SPN, TMEM105, CRTAM, GSTT4, STMND1, METTL2B, ADAMTSL3, WDPCP, SDR42E1, RP11-434D12.1, ATP1A4, ZNF562,
IYD, ASB18, ZNF445, CFAP69, CCL22, PTPN3, CHN2, MYCBPAP, RP11-701I24.1, CA6, SLFN12L, ASB3, AOC4P, CR1, RP11-347C12.3, CCDC30, LRIG2, ZNF844, MCF2L2, RP11-771F20.1, ACAP1, NLRP12, NIBAN3, HMGB1P45, CCDC122,
CFAP107, CTC-281F24.3, AK7, PHKG1, SPDYE21, RP1L1, TMEM212, NPM1P33, FAM228B, RNFT2, ZNF347, MTCO1P25, FRK, RP3-449O17.1, ETF1P2, GNG4, KIR3DX1, GAPDHP72, FAM227A, LRTOMT, MTRFR, MBD5, ZNF788P, RIMKLA, ZNF716,
MAB21L3, TMEM14DP, STRC, COL28A1, AS3MT, SMAD2, ZNF765, PRR19, SLC13A5, ZNF665, ITK, ZNF587, HERC2P5, REXO1L1P, HERC2P8, ZNF506, SMARCE1P1, ATP9B, TTYH1, HTN1, RP11-646I6.3, ZNF383, AKR1B15, MRE11, ZC3H11D,
UNC80, FRRS1L, TERB1, RP3-499B10.3, RASSF6, ACBD7, SEC14L4, VSIG1, YWHAQP5, KYNU, MDM4, RP13-130D24.1, TMEM182, RP5-1000K24.2, TIGD1, GNRHR2, PARP15, ZBTB8B, DCDC1, ODF2L, SFT2D2, FRMPD1, UNC13D, LINC03042, RP11-74M13.4,
CTSW, ZNF713, TSSC2, POU2AF1, ZNF345, ZNF486, LDHAL6CP, LRRC57, CHST6, RP11-162A23.5, KIAA1328, OPRM1, CTCFL, EPB41L4A, SCIMP, PCCA, CLEC7A, LINC02210, TBC1D32, TCAF2, PDZD2, CREG2, GTF2IRD1, ZNF157, DGKB,
ZNF442, MIPOL1, C3orf62, MORN3, DHTKD1, BCAS4, AC156455.2, FAM47E, HAP1, VAV1, AKAP5, LY6G5B, RP11-536C10.3, KLC3, ZNF677, ARHGAP15, C4orf36, ORC6, ZBTB25, SLC14A2, MSH5, COL27A1, LRRC58, AGO3, MEFV,
GLIPR1L2, GOSR1, ZNF471, ZNF396, MARCHF1, TMEM45A, RP11-617J18.1, TPH2, CD22, HINFP, RP3-342P20.2, SYNE4, SCAND2P, ORC4, OR7D2, ANXA13, AC004813.1, FTO, REL, TRIM73, CYP3A5, AL353898.1, DNAAF8, BLOC1S6, UGT1A1

Transcription factor: ZNF675 (zinc finger protein 675)
